# negative regulation of SREBP signaling pathway

Organism: Aspergillus nidulans FGSC A4
Source: Gene Ontology annotations
Aspect: biological process
Evidence codes: IEA electronic annotation

Any process that stops, prevents or reduces the frequency, rate or extent of the SREBP signaling pathway.

Genes annotated directly (1):
- ANIA_07554 (oxidative DNA demethylase): involved in, IEA

Identifier: GO:2000639
Synonyms: negative regulation of SREBP-mediated signaling pathway; negative regulation of SREBP-mediated signalling pathway
Parent terms: is a negative regulation of intracellular signal transduction; is a regulation of SREBP signaling pathway
Regulates: negatively regulates SREBP signaling pathway
